Mean corpuscular hemoglobin concentration
Homo sapiens, Harmonizome dataset GWAS Catalog SNP-Phenotype Associations

The mean corpuscular gemoglobin concentration is a measure of the concentration of hemoglobin in a given volume of packed red blood cell (Experimental Factor Ontology, EFO_0004528)

Link: https://www.ebi.ac.uk/gwas/search?query=Mean corpuscular hemoglobin concentration
Set type: phenotype
Association: gene-phenotype associations by manual GWAS curation
Measurement: genetic association by data aggregation from genome-wide association and other genetic association studies

Genes (8):
NPRL3, TMPRSS6, LCRB, CAPN15, SLC12A7, ALDH2, ABO, ATP2B4
